# PMC5815852-elife-30842-fig2-data4.xls-up To 60 Mg kg-Unnamed 1

Organism: Homo sapiens
Source: Enrichr library Rummagene signatures
Set type: gene sets mined from supplementary tables of open-access papers
Resource: https://rummagene.com/

Labelled up (148):
ADIPOQ AGPAT2 AKR1B1 ANGPTL4 AOC3 APOE APOM ARG1 ATP5PB C1QB C2 C3 C4A C4B C4B_2 C9 CA3 CASTOR1 CAV2 CCDC80 CD68 CDKN1A CFD CFP CHI3L1
CHIA CHPT1 CIDEC CMPK2 CP CXCL13 DCN DGAT2 DHX58 EIF2AK2 EIF4EBP1 ENPP2 F10 F13A1 FAM107A FCGR2A FFAR2 FKBP5 FOLR2 FOLR3 GBP1 GBP2 GBP3 GFPT2 GLB1L2
GPT2 GSN H2BC11 H2BC13 H2BC5 H4C1 H4C11 H4C12 H4C13 H4C14 H4C15 H4C16 H4C2 H4C3 H4C4 H4C5 H4C6 H4C8 H4C9 HPX HSPA8 IFI27 IFI27L1 IFI27L2 IGF1
IRF7 IRF9 ITIH4 KLF13 KRT79 LAMP3 LEP LGALS9 LGALS9B LGALS9C LIMS2 LOX LPL LRG1 LY6D MAP3K6 MCF2L MRAP MRC1 MVB12A MX1 MX2 MXD4 NCF4 NEDD4L
NNAT NNMT NPR3 NRN1 OAS2 ORM1 ORM2 P2RY13 PHF11 PLIN2 PLIN4 PLPP1 PNPLA2 PPA1 RBP7 RGCC RNASET2 RPS2 SAA4 SCGB3A1 SERPINA10 SERPINA3 SFXN1 SGMS1 SLC6A2
SLCO2B1 SMAD6 SNCG SPSB1 STAT1 STAT2 SULT1A1 SULT1A2 SULT1A3 SULT1A4 TCIM TCN2 TF TINAGL1 TSC22D1 TSPO UPK1B UPK3B USP18 USP41P VIM VSIG4 XDH

Study: PMC5815852
